Organism: Mus musculus
Source: Gene Ontology annotations
Aspect: molecular function
Evidence codes: IBA biological aspect of ancestor; IEA electronic annotation; ISS sequence or structural similarity

Genes annotated directly (1):
- Pgs1 (phosphatidylglycerophosphate synthase 1): enables, IEA; ISS; IBA

GO term: CDP-diacylglycerol-glycerol-3-phosphate 3-phosphatidyltransferase activity
Catalysis of the reaction: sn-glycerol 3-phosphate + CDP-diacylglycerol = 3-(3-sn-phosphatidyl)-sn-glycerol 1-phosphate + CMP + H+.
Identifier: GO:0008444
Parent terms: is a CDP-alcohol phosphatidyltransferase activity
